ERBB3 (Homo sapiens): relations recorded in curated interaction databases

ERBB3 interacts with ABL1 (IntAct/BioGRID) [PMID 16273093, 22973453]; ABL2 (IntAct/BioGRID) [PMID 16273093, 22973453]; ACTA1 (BioGRID) [PMID 24189400]; ACTA2 (BioGRID) [PMID 24189400]; ACTB (BioGRID) [PMID 24189400]; ACTBL2 (IntAct/BioGRID) [PMID 24189400]; ACTC1 (BioGRID) [PMID 24189400]; ACTG1 (BioGRID) [PMID 24189400]; ACTG2 (BioGRID) [PMID 24189400]; ACYP1 (IntAct/BioGRID) [PMID 31980649]; AGTR2 (BioGRID/HPRD) [PMID 10710290]; AIFM1 (IntAct/BioGRID) [PMID 24189400, 35384245]; AKT1 (BioGRID) [PMID 21930127]; ALDH3A2 (IntAct/BioGRID) [PMID 35384245]; ALDOA (IntAct/BioGRID) [PMID 31980649]; ANXA2 (IntAct/BioGRID) [PMID 24189400]; AP1M2 (IntAct/BioGRID) [PMID 24189400]; ATP5F1A (BioGRID) [PMID 24189400]; ATP5ME (IntAct/BioGRID) [PMID 31980649]; B2M (IntAct/BioGRID) [PMID 24189400]; B3GLCT (BioGRID) [PMID 26186194, 33961781]; BCAR3 (IntAct/BioGRID) [PMID 16273093, 22973453]; BEND5 (IntAct/BioGRID) [PMID 31980649]; BLK (BioGRID) [PMID 22973453]; BLNK (BioGRID) [PMID 22973453].
ERBB3 interacts with BTK (BioGRID) [PMID 22973453]; C1QBP (BioGRID) [PMID 24189400]; CALM1 (IntAct/BioGRID) [PMID 31980649, 35384245]; CALM2 (IntAct/BioGRID) [PMID 31980649, 35384245]; CALM3 (IntAct/BioGRID) [PMID 31980649, 35384245]; CAMK2D (IntAct/BioGRID) [PMID 35384245]; CANX (IntAct/BioGRID) [PMID 24189400, 35384245]; CD82 (BioGRID/HPRD) [PMID 14576349]; CDC25C (IntAct/BioGRID) [PMID 28065597]; CDC37 (IntAct/BioGRID) [PMID 24189400, 35384245]; CDH1 (BioGRID) [PMID 25468996]; CDK5 (HPRD) [PMID 12824184]; CDKN2A (BioGRID) [PMID 22261253]; CFL1 (IntAct/BioGRID) [PMID 31980649]; CFLAR (BioGRID) [PMID 31443721]; CHCHD4 (IntAct/BioGRID) [PMID 35384245]; CHN2 (IntAct/BioGRID) [PMID 16273093]; CHTOP (IntAct/BioGRID) [PMID 35384245]; CKAP4 (IntAct/BioGRID) [PMID 35384245]; CLGN (IntAct/BioGRID) [PMID 35384245]; CNBP (IntAct/BioGRID) [PMID 35384245]; CRK (IntAct/BioGRID) [PMID 16273093, 22973453]; CRKL (IntAct/BioGRID) [PMID 16273093]; CSK (BIND/IntAct/BioGRID) [PMID 16729043]; CSPG5 (BioGRID) [PMID 15358134].
ERBB3 interacts with DAB1 (IntAct/BioGRID) [PMID 16273093]; DAPP1 (IntAct/BioGRID) [PMID 16273093]; DDR1 (BioGRID) [PMID 35831314]; DLG5 (IntAct/BioGRID) [PMID 35384245]; DNAJA1 (IntAct/BioGRID) [PMID 24189400]; DNAJB11 (IntAct/BioGRID) [PMID 24189400, 35384245]; DOCK7 (BioGRID) [PMID 18426980]; DPPA4 (BioGRID) [PMID 26687479]; DUSP14 (IntAct/BioGRID) [PMID 28065597]; DUSP18 (IntAct/BioGRID) [PMID 28065597]; DUSP19 (IntAct/BioGRID) [PMID 28065597]; DUSP21 (IntAct/BioGRID) [PMID 28065597]; DUSP29 (IntAct/BioGRID) [PMID 28065597]; DYRK1A (IntAct) [PMID 35914814]; EGF (BioGRID/HPRD) [PMID 12093292]; EGFR (IntAct/DIP/BioGRID/HPRD) [PMID 10527633, 10572067, 17148612, 18803307, 21278786, 22439932 and 6 more]; EGR1 (BioGRID) [PMID 12840049]; EIF1AX (BioGRID) [PMID 26186194]; EMD (IntAct/BioGRID) [PMID 35384245]; ENOPH1 (IntAct/BioGRID) [PMID 31980649]; EPN1 (BioGRID) [PMID 26975582]; ERBB2 (IntAct/DIP/BioGRID/HPRD) [PMID 7592681, 8665853, 8702572, 8816440, 9130710, 10572067 and 28 more]; ERBB4 (IntAct/BioGRID/HPRD) [PMID 7689552, 10572067, 20227043, 25315821]; ERG28 (IntAct/BioGRID) [PMID 31980649]; EYA4 (IntAct/BioGRID) [PMID 28065597].
ERBB3 interacts with EZR (IntAct/BioGRID) [PMID 31980649]; FAM241B (IntAct/BioGRID) [PMID 31980649]; FER (IntAct/BioGRID) [PMID 16273093, 22973453]; FES (BioGRID) [PMID 22973453]; FGFR1 (IntAct/BioGRID) [PMID 16273093]; FGR (BioGRID) [PMID 22973453]; FHL3 (IntAct/BioGRID) [PMID 31980649, 35384245]; FKBP1A (IntAct/BioGRID) [PMID 31980649]; FLNA (HPRD) [PMID 16729043]; FLYWCH1 (IntAct/HPRD) [PMID 16169070]; GABARAPL1 (IntAct/BioGRID) [PMID 31980649]; GABARAPL2 (IntAct/BioGRID) [PMID 31980649]; GCK (IntAct) [PMID 31585087]; GFAP (BioGRID) [PMID 24189400]; GOLGA5 (IntAct/BioGRID) [PMID 35384245]; GOLGB1 (IntAct/BioGRID) [PMID 35384245]; GRAP2 (BioGRID) [PMID 22973453]; GRB2 (BIND/IntAct/BioGRID/HPRD) [PMID 9756944, 11173924, 16729043, 24189400, 24658140]; GRB7 (IntAct/BioGRID/HPRD) [PMID 9516479, 16273093, 22973453, 24189400]; GRK2 (IntAct) [PMID 32814053]; HBA1 (BioGRID) [PMID 24189400]; HBA2 (BioGRID) [PMID 24189400]; HBB (BioGRID) [PMID 24189400]; HBD (BioGRID) [PMID 24189400]; HBE1 (IntAct/BioGRID) [PMID 24189400, 31585087].
ERBB3 interacts with HBG1 (BioGRID) [PMID 24189400]; HBG2 (BioGRID) [PMID 24189400]; HCK (IntAct/BioGRID) [PMID 16273093, 22973453]; HDAC6 (IntAct/BioGRID) [PMID 20029029, 31980649]; HGS (IntAct/BioGRID) [PMID 28867611, 35384245]; HINT1 (IntAct/BioGRID) [PMID 31980649]; HLA-A (IntAct/BioGRID) [PMID 24189400, 26186194, 28514442, 35384245]; HLA-B (IntAct/BioGRID) [PMID 24189400]; HLA-C (IntAct/BioGRID) [PMID 35384245]; HLA-DPA1 (IntAct/BioGRID) [PMID 26186194, 28514442, 33961781]; HNF4A (BIND) [PMID 14988562]; HNRNPA2B1 (IntAct/BioGRID) [PMID 24189400]; HNRNPAB (IntAct/BioGRID) [PMID 24189400]; HNRNPF (BioGRID) [PMID 24189400]; HNRNPH1 (BioGRID) [PMID 24189400]; HNRNPH2 (IntAct/BioGRID) [PMID 24189400]; HNRNPH3 (BioGRID) [PMID 24189400]; HSH2D (BioGRID) [PMID 22973453]; HSP90AA1 (IntAct/BioGRID) [PMID 22939624, 24189400]; HSP90AB1 (IntAct/BioGRID) [PMID 22939624, 24189400]; HSPA1A (BioGRID) [PMID 24189400, 31980649, 35384245]; HSPA1B (BioGRID) [PMID 24189400, 31980649, 35384245]; HSPA5 (IntAct/BioGRID) [PMID 24189400]; HSPA7 (BioGRID) [PMID 24189400, 31980649, 35384245]; HSPA8 (IntAct/BioGRID) [PMID 24189400, 31980649].
ERBB3 interacts with HSPD1 (IntAct) [PMID 21725367, 31585087]; IL6ST (BioGRID/HPRD) [PMID 11821958]; ILKAP (IntAct/BioGRID) [PMID 28065597]; INPPL1 (BioGRID) [PMID 22973453]; IRF2BP2 (IntAct/BioGRID) [PMID 31980649]; ITCH (BioGRID) [PMID 31443721]; ITK (IntAct/BioGRID) [PMID 16273093, 22973453]; JAK2 (IntAct/BioGRID) [PMID 16273093]; JAK3 (IntAct/BioGRID) [PMID 16273093]; JPH1 (IntAct/BioGRID) [PMID 35384245]; JUP (IntAct/BioGRID) [PMID 31980649]; KIDINS220 (IntAct/BioGRID) [PMID 35384245]; KRI1 (IntAct/BioGRID) [PMID 35384245]; L1CAM (BioGRID) [PMID 22815787]; LAMTOR2 (IntAct/BioGRID) [PMID 31980649]; LBHD1 (IntAct/BioGRID) [PMID 31980649]; LCK (BioGRID) [PMID 22973453]; LCP2 (BioGRID) [PMID 22973453]; LGALS3BP (BioGRID) [PMID 24189400]; LIFR (IntAct) [PMID 31585087]; LRIG1 (IntAct/BioGRID) [PMID 15282549]; LRPPRC (IntAct/BioGRID) [PMID 24189400]; LRRC7 (IntAct/BioGRID) [PMID 31980649]; LYN (BioGRID) [PMID 22973453]; MAP1B (IntAct/BioGRID) [PMID 31980649].
ERBB3 interacts with MASP1 (IntAct/BioGRID) [PMID 24189400]; MATK (BioGRID) [PMID 22973453]; MDM2 (BioGRID) [PMID 21930127]; MET (IntAct/DIP/BioGRID) [PMID 21918175, 25326665]; MRPL28 (IntAct/BioGRID) [PMID 35384245]; MRPS14 (IntAct/BioGRID) [PMID 24189400]; MRPS15 (IntAct/BioGRID) [PMID 35384245]; MRPS17 (IntAct/BioGRID) [PMID 24189400]; MRPS18B (IntAct/BioGRID) [PMID 24189400, 35384245]; MRPS22 (IntAct/BioGRID) [PMID 24189400, 35384245]; MRPS23 (IntAct/BioGRID) [PMID 24189400]; MRPS25 (IntAct/BioGRID) [PMID 24189400, 35384245]; MRPS26 (IntAct/BioGRID) [PMID 24189400, 35384245]; MRPS27 (IntAct/BioGRID) [PMID 24189400, 35384245]; MRPS28 (IntAct/BioGRID) [PMID 24189400]; MRPS34 (IntAct/BioGRID) [PMID 24189400]; MTMR1 (IntAct/BioGRID) [PMID 28065597]; MTMR10 (IntAct/BioGRID) [PMID 28065597]; MTMR2 (IntAct/BioGRID) [PMID 28065597]; MTMR6 (IntAct/BioGRID) [PMID 28065597]; MTMR8 (IntAct/BioGRID) [PMID 28065597]; MTMR9 (IntAct/BioGRID) [PMID 28065597]; MUC1 (BioGRID/HPRD) [PMID 11278868]; MUC4 (BioGRID) [PMID 25315821]; MYCBP (IntAct/BioGRID) [PMID 31980649].
ERBB3 interacts with MYCBP2 (IntAct/BioGRID) [PMID 31980649]; NANOG (BioGRID) [PMID 26687479]; NCK1 (IntAct/BioGRID) [PMID 16273093, 22973453]; NCK2 (IntAct/BioGRID) [PMID 16273093, 22973453]; NCL (BioGRID) [PMID 35255831]; NDRG1 (BioGRID) [PMID 27793840]; NDUFAB1 (IntAct/BioGRID) [PMID 31980649]; NEDD4 (BioGRID) [PMID 24662824, 27793840]; NEDD4L (BioGRID) [PMID 27793840]; NRG1 (BIND/IntAct/DIP/BioGRID/HPRD) [PMID 7592681, 8702572, 9168115, 10913256, 10970856, 11389077 and 6 more]; NRG2 (BioGRID/HPRD) [PMID 9168115, 15358134]; NSMCE1 (IntAct/BioGRID) [PMID 31980649]; NUP210 (IntAct/BioGRID) [PMID 35384245]; ODF2L (IntAct/BioGRID/HPRD) [PMID 16169070]; PA2G4 (BIND/IntAct/BioGRID/HPRD) [PMID 10682683, 11325528, 11708806, 15583694, 19037095]; PCGF1 (BioGRID) [PMID 26687479]; PDF (IntAct/BioGRID) [PMID 26186194, 28514442]; PDGFRA (IntAct/BioGRID) [PMID 31980649]; PDIA4 (IntAct/BioGRID) [PMID 35384245]; PDZD8 (IntAct/BioGRID) [PMID 35384245]; PFDN2 (IntAct/BioGRID) [PMID 31980649]; PFDN4 (IntAct/BioGRID) [PMID 31980649]; PHLDA1 (IntAct/BioGRID) [PMID 24189400]; PHPT1 (IntAct/BioGRID) [PMID 31980649]; PIK3CA (IntAct/BioGRID) [PMID 11546794, 19411071, 24189400, 34591642].
ERBB3 interacts with PIK3CB (IntAct/BioGRID) [PMID 24189400]; PIK3R1 (IntAct/DIP/BioGRID/HPRD) [PMID 9130710, 9756944, 10383151, 10572067, 11389077, 11546794 and 12 more]; PIK3R2 (BIND/IntAct/BioGRID/HPRD) [PMID 16273093, 16729043, 19760502, 22973453, 24189400]; PIK3R3 (IntAct/BioGRID) [PMID 16273093, 22973453, 24189400]; PIN4 (IntAct/BioGRID) [PMID 31980649]; PLA2G2A (BioGRID) [PMID 28440478]; PLCG1 (IntAct/BioGRID) [PMID 16273093, 22973453]; PLCG2 (BioGRID) [PMID 22973453]; PON2 (IntAct/BioGRID) [PMID 24189400]; POTEE (BioGRID) [PMID 24189400]; POTEF (BioGRID) [PMID 24189400]; POTEKP (IntAct/BioGRID) [PMID 24189400]; POU5F1 (BioGRID) [PMID 26687479]; PPM1A (IntAct/BioGRID) [PMID 28065597]; PPM1B (IntAct/BioGRID) [PMID 28065597, 31980649]; PPM1F (IntAct/BioGRID) [PMID 28065597]; PPM1K (IntAct/BioGRID) [PMID 28065597]; PPM1M (IntAct/BioGRID) [PMID 28065597]; PPP3CA (IntAct) [PMID 28065597]; PRDX5 (IntAct/BioGRID) [PMID 31980649]; PRKACA (BioGRID) [PMID 15914029]; PRRG4 (IntAct/BioGRID) [PMID 31980649]; PSMA5 (IntAct/BioGRID) [PMID 31980649]; PTCD3 (IntAct/BioGRID) [PMID 24189400]; PTEN (IntAct/BioGRID) [PMID 28065597].
ERBB3 interacts with PTGES3 (HPRD) [PMID 10095121]; PTK2 (HPRD) [PMID 11807823]; PTK2B (BioGRID/HPRD) [PMID 15499613, 27793840]; PTK6 (IntAct/BioGRID/HPRD) [PMID 11114724, 16273093, 22973453]; PTPDC1 (IntAct/BioGRID) [PMID 28065597]; PTPN11 (IntAct/BioGRID) [PMID 9756944, 22973453, 28065597]; PTPN12 (IntAct/BioGRID) [PMID 28065597]; PTPN20 (BioGRID) [PMID 28065597]; PTPN6 (IntAct/BioGRID) [PMID 22973453, 28065597]; PTPN7 (IntAct/BioGRID) [PMID 28065597]; PTPRH (IntAct/BioGRID) [PMID 28065597]; PTPRR (IntAct/BioGRID) [PMID 28065597]; PWP1 (IntAct/BioGRID) [PMID 35384245]; RAE1 (IntAct/BioGRID) [PMID 24189400]; RALGAPA1 (IntAct/BioGRID) [PMID 31980649]; RASA1 (IntAct/BioGRID) [PMID 16273093, 22973453]; RASA4 (IntAct/HPRD) [PMID 16169070]; RGS4 (BioGRID/HPRD) [PMID 12840049]; RIN1 (IntAct/BioGRID) [PMID 16273093, 31980649]; RNF41 (IntAct/BioGRID/HPRD) [PMID 11867753, 12411582, 17384230, 21576364, 27353365, 31980649]; RNMT (BioGRID) [PMID 35831314]; ROR1 (IntAct) [PMID 22439932]; RPL23 (BioGRID) [PMID 24189400]; RPL38 (IntAct) [PMID 31585087]; RPN1 (BioGRID) [PMID 12840049].
ERBB3 interacts with RPS27 (BioGRID) [PMID 24189400]; RPS27A (BioGRID) [PMID 24189400]; RPS27L (BioGRID) [PMID 24189400]; RTN4 (IntAct/BioGRID) [PMID 31980649]; RWDD2A (IntAct/BioGRID) [PMID 31980649]; S100A10 (IntAct/BioGRID) [PMID 24189400, 31980649]; S100A4 (IntAct) [PMID 30083275]; S100B (IntAct) [PMID 32814053]; SAP18 (IntAct/BioGRID) [PMID 31980649]; SCFD1 (IntAct/BioGRID) [PMID 35384245]; SDC3 (BioGRID) [PMID 28065597]; SELENOK (IntAct/BioGRID) [PMID 31980649]; SF3B6 (IntAct/BioGRID) [PMID 31980649]; SH2B1 (BioGRID) [PMID 22973453]; SH2B3 (IntAct/BioGRID) [PMID 16273093, 22973453]; SH2D1A (IntAct/BioGRID) [PMID 16273093, 22973453]; SH2D1B (BioGRID) [PMID 22973453]; SH2D2A (BioGRID) [PMID 22973453]; SH2D3A (BioGRID) [PMID 22973453]; SH2D3C (BioGRID) [PMID 22973453]; SH3BP2 (BioGRID) [PMID 22973453]; SHB (BioGRID) [PMID 22973453]; SHC1 (BIND/IntAct/BioGRID/HPRD) [PMID 8665853, 9019162, 9590694, 9694850, 9756944, 11546794 and 6 more]; SHC2 (BioGRID) [PMID 22973453]; SHC3 (IntAct/BioGRID) [PMID 16273093, 22973453].
ERBB3 interacts with SHC4 (BioGRID) [PMID 22973453]; SHD (BioGRID) [PMID 22973453]; SLA (BioGRID) [PMID 22973453]; SLA2 (BioGRID) [PMID 22973453]; SLC25A5 (BioGRID) [PMID 24189400]; SLC25A6 (BioGRID) [PMID 24189400]; SLC31A1 (IntAct/BioGRID) [PMID 26186194, 28514442, 33961781]; SMIM20 (IntAct/BioGRID) [PMID 31980649]; SNAP91 (IntAct/BioGRID) [PMID 31980649]; SNRPB2 (IntAct/BioGRID) [PMID 31980649]; SOCS2 (BioGRID) [PMID 22973453]; SOCS3 (BioGRID) [PMID 22973453]; SOCS5 (BioGRID) [PMID 22973453]; SOCS6 (BioGRID) [PMID 22973453]; SORL1 (BioGRID) [PMID 33420373]; SOS1 (HPRD) [PMID 11173924]; SRC (IntAct/BioGRID/HPRD) [PMID 16273093, 16729043, 22973453]; SRPK2 (BioGRID) [PMID 26167880]; SRPRA (IntAct/BioGRID) [PMID 35384245]; SSR1 (IntAct/BioGRID) [PMID 24189400]; STAP1 (BioGRID) [PMID 22973453]; STIM1 (IntAct/BioGRID) [PMID 35384245]; STYX (IntAct/BioGRID) [PMID 28065597]; SYK (IntAct/BioGRID) [PMID 16273093, 22973453]; SYNM (IntAct/BioGRID) [PMID 31980649].
ERBB3 interacts with TACC1 (IntAct/BioGRID) [PMID 35384245]; TBCA (IntAct/BioGRID) [PMID 31980649]; TCEA2 (IntAct/BioGRID) [PMID 31980649]; TCP11L1 (BioGRID) [PMID 33961781]; TEC (BioGRID) [PMID 22973453]; TFG (IntAct/BioGRID) [PMID 35384245]; TMA7 (IntAct/BioGRID) [PMID 31980649]; TMEM134 (IntAct/BioGRID) [PMID 31980649]; TMEM14A (IntAct/BioGRID) [PMID 31980649]; TMEM230 (IntAct/BioGRID) [PMID 31980649]; TNS1 (BioGRID) [PMID 22973453]; TNS2 (IntAct/BioGRID) [PMID 16273093, 22973453]; TNS3 (IntAct/BioGRID) [PMID 16273093, 22973453]; TNS4 (IntAct/BioGRID) [PMID 16273093]; TPTE (IntAct/BioGRID) [PMID 28065597]; TRIP11 (IntAct/BioGRID) [PMID 35384245]; TRIR (IntAct/BioGRID) [PMID 31980649]; TUBA1B (BioGRID) [PMID 24189400]; TUBA4A (IntAct/BioGRID) [PMID 24189400, 26186194, 28514442]; TUBB (BioGRID) [PMID 24189400]; TUBB8 (IntAct/BioGRID) [PMID 26186194, 28514442]; TUFM (IntAct/BioGRID) [PMID 24189400]; TVP23B (IntAct/BioGRID) [PMID 31980649]; TXK (IntAct/BioGRID) [PMID 16273093, 22973453]; TXN (IntAct/BioGRID) [PMID 31980649].
ERBB3 interacts with TXNL4A (IntAct/BioGRID) [PMID 31980649]; UBTF (BioGRID) [PMID 35255831]; UQCR10 (BioGRID) [PMID 26186194]; UQCRH (IntAct/BioGRID) [PMID 28514442]; USP8 (BioGRID) [PMID 31443721]; VAPA (IntAct/BioGRID) [PMID 35384245]; VAPB (IntAct/BioGRID) [PMID 35384245]; VAV1 (IntAct/BioGRID) [PMID 16273093, 22973453]; VAV2 (IntAct/BioGRID) [PMID 16273093, 22973453]; VAV3 (IntAct/BioGRID) [PMID 16273093, 22973453]; VTA1 (IntAct/BioGRID) [PMID 31980649]; WRNIP1 (IntAct/BioGRID) [PMID 31980649]; YBEY (BioGRID) [PMID 26186194]; YES1 (BioGRID) [PMID 22973453]; YWHAZ (IntAct/BioGRID) [PMID 31980649]; ZAP70 (IntAct/BioGRID) [PMID 16273093, 22973453]; ZNF207 (BioGRID) [PMID 12840049]; ZNF512 (IntAct/BioGRID) [PMID 35384245]; ZNF532 (IntAct/BioGRID) [PMID 31980649].
ERBB3 is in a complex with L1CAM (CORUM) [PMID 22815787].